Organism: Saccharomyces cerevisiae S288C
Source: Gene Ontology annotations
Aspect: molecular function
Evidence codes: IEA electronic annotation; IMP mutant phenotype

Genes annotated directly (3):
- SEC61 (translocon subunit SEC61): enables, IMP PMID:10758167
- MDL2 (ATP-binding cassette permease MDL2): enables, IEA
- PTR2 (Ptr2p): enables, IMP PMID:8264579

Further genes annotated to more specific terms (1):
STE6

GO term: peptide transmembrane transporter activity
Enables the transfer of a peptide from one side of a membrane to the other.
Identifier: GO:1904680
Parent terms: is a transmembrane transporter activity
Child terms with annotated genes: ABC-type peptide transporter activity (1)
